GO term: SCF-dependent proteasomal ubiquitin-dependent protein catabolic process
Species: Nakaseomyces glabratus CBS 138
Database: Gene Ontology annotations
Description: The chemical reactions and pathways resulting in the breakdown of a protein or peptide by hydrolysis of its peptide bonds, initiated by the covalent attachment of ubiquitin, with ubiquitin-protein ligation catalyzed by an SCF (Skp1/Cul1/F-box protein) complex, and mediated by the proteasome.
Identifier: GO:0031146
Synonyms: SCF-dependent proteasomal ubiquitin-dependent protein breakdown; SCF-dependent proteasomal ubiquitin-dependent protein catabolism; SCF-dependent proteasomal ubiquitin-dependent protein degradation
Parent terms: is a proteasome-mediated ubiquitin-dependent protein catabolic process
Aspect: biological process
Evidence codes: IEA electronic annotation

Genes annotated directly (1):
- CAGL0E04752g: acts upstream of or within, IEA
